# complement activation, lectin pathway

Organism: Danio rerio
Source: Gene Ontology annotations
Aspect: biological process
Evidence codes: ISS sequence or structural similarity

Any process involved in the activation of any of the steps of the lectin pathway of the complement cascade which allows for the direct killing of microbes and the regulation of other immune processes.

Genes annotated directly (1):
- colec11 (collectin subfamily member 11): involved in, ISS

Identifier: GO:0001867
Synonyms: complement cascade, lectin pathway
Parent terms: is a complement activation; is a innate immune response
